Organism: Caenorhabditis elegans
Source: Gene Ontology annotations
Aspect: molecular function
Evidence codes: IBA biological aspect of ancestor

Genes annotated directly (1):
- aprt-1: enables, IBA

GO term: adenine binding
Binding to adenine, a purine base.
Identifier: GO:0002055
Synonyms: 6-aminopurine binding
Parent terms: is a purine nucleobase binding
